# TG(22:1(13Z)/22:4(7Z,10Z,13Z,16Z)/22:5(4Z,7Z,10Z,13Z,16Z))

Organism: Homo sapiens
Source: Harmonizome dataset HMDB Metabolites of Enzymes
Set type: metabolite
Association: protein-metabolite associations by manual literature curation
Measurement: association by literature curation

Genes (34):
CEL, MTTP, DGAT1, LIPF, PNPLA3, PNLIPRP1, LPL, PLB1, APOB, APOA4, APOA5, P4HB, CPT1B, APOE, CPT2, APOA1, CPT1A, SLC27A1, PNLIPRP2, MOGAT1, DGAT2, APOC3, MOGAT2, LIPE, MOGAT3,
PNPLA4, MGLL, PNLIP, CETP, CD36, LIPA, CES1, LIPG, LIPC

Link: http://www.hmdb.ca/metabolites/HMDB51774
